Organism: Drosophila melanogaster
Source: FlyEnrichr library GO Biological Process 2018
Set type: genes annotated to a Gene Ontology biological process

Genes (53):
ck Bx42 ato rux lz Rca1 smo hyd dan fzr disco opa oc aos sqa Axn babo Egfr B-H2 pygo chinmo danr Dad dpp B-H1
tsh zip so Ras85D toy rdo vito Mcm10 pnt ss Rabex-5 Asx hop Dll eyg eya Stat92E ct ptc upd1 elB Ser ey Dlip3 bab1
N bab2 noc

Set: eye-antennal disc development (GO:0035214)
